GO term: D-alanine catabolic process
Species: Rattus norvegicus
Database: Gene Ontology annotations
Description: The chemical reactions and pathways resulting in the breakdown of D-alanine.
Identifier: GO:0055130
Synonyms: (2R)-2-aminopropanoic acid catabolic process
Parent terms: is a D-amino acid catabolic process
Aspect: biological process
Evidence codes: IBA biological aspect of ancestor; IEA electronic annotation; ISO sequence orthology

Genes annotated directly (1):
- Dao (D-amino-acid oxidase): involved in, IBA; IEA; ISO
